# PMC6547541-13059 2019 1713 MOESM2 ESM.xlsx-Eig DN-Unnamed 22

Organism: Homo sapiens
Source: Enrichr library Rummagene signatures
Set type: gene sets mined from supplementary tables of open-access papers
Resource: https://rummagene.com/

Labelled down (272):
BICDL2, C3, CA12, CC2D1A, CCN1, CDH1, CEBPA, CES2, CFI, CHRFAM7A, CHRNA7, CILK1, CLCF1, CPM, CREB3L1, CRY2, CTSE, CXCL1, CXCL2, CXCL3, DAG1, DAZAP1, DDX11, DDX11L8, DDX12P,
DECR2, DLG3, DNASE1, DNMBP, DOCK5, DOK7, DPP3, DUSP16, DUSP22, DUSP4, E2F1, EDN1, EGFR, EHD4, EIF2AK3, ENC1, EPHA1, EPHB4, EPN3, ERBB3, EZH2, F2RL1, FA2H, FBP1, FDXR,
FMO5, FOSL2, FOXC1, FZD5, GALM, GALNT7, GDF15, GFUS, GJB1, GNG2, GPC1, GPR160, GPRC5A, GPRC5C, GPT, GSTA1, GSTA2, GSTA3, GSTA5, GULP1, GYS1, H1-0, H6PD, HAMP, HCFC1,
HES6, HLA-DMA, HMGA1, HOMER3, HPD, HTR3A, HUNK, IDE, IGSF9, IL15RA, IL1R2, IL27RA, IQGAP2, IRF5, ITGA6, ITGB6, ITPKA, ITPRID2, JUN, KANK2, KCNQ1, KLF4, KLF6, LAMP3, LARGE1,
LGR4, LMO4, LRG1, LRRK1, LRRN1, LSR, LTF, LYN, MACC1, MAPK6, MERTK, MET, METRNL, MGAT5, MGLL, MICA, MICALL1, MICB, MLEC, MMP14, MOCOS, MPST, MPV17L, MTR, MUC1,
MYBBP1A, MYO1C, NDOR1, NEDD4, NEDD4L, NET1, NFATC1, NFE2L3, NFKB2, NGEF, NHSL3, NINJ1, NME1-NME2, NME2, NME2P1, NOL6, NPAS2, NR5A2, NRG4, OASL, OCLN, ODAM, ONECUT1, ORAI1, OSBPL3,
OTX1, OVOL1, PDP1, PHETA1, PHYHD1, PIEZO1, PIP5K1B, PIWIL4, PLA2G10, PLA2G1B, PMEL, POLD1, POLD4, POLE4, POLR2H, POU2AF1, PPARD, PRDM16, PROX1, PRSS16, PSMB10, PSTPIP2, PTPN14, PYGL, RAB11FIP4,
RAB27B, RAF1, RASEF, RBM38, RBPJ, RBPMS2, REEP6, RELB, RETSAT, RHOD, RHOU, RIMS3, RIPK3, RNASE1, RNF144B, RPS6KB2, RRAD, RTN4R, SAMHD1, SAV1, SECTM1, SEL1L3, SEMA4G, SERPINA3, SERPINB1,
SGK1, SGSH, SH2D4A, SHANK2, SIPA1, SKA3, SLC19A1, SLC22A10, SLC22A23, SLC22A25, SLC22A9, SLC25A15, SLC25A37, SLC26A9, SLC35E1, SLC41A1, SLC9A1, SMAD1, SMAD6, SMAGP, SMARCD2, SMO, SMPDL3B, SNX33, SP100,
SP110, SPRY1, SPTBN5, SRPK1, TANC1, TARBP2, TBC1D16, TC2N, TCEA3, TCF3, TCIRG1, TGIF2, TJP1, TK1, TLR3, TM4SF1, TMEM102, TMEM97, TMPRSS2, TNFRSF10A, TNFRSF10B, TNFRSF10C, TNFRSF10D, TNNI2, TP53I11,
TPBG, TPD52L1, TPST2, TRABD, TRAF4, TRAF7, TRIM45, TRPM4, TSKU, TST, UBA7, UBD, VTN, WDR77, WWC1, YAP1, ZBTB16, ZFP36L1, ZMIZ2, ZNF444, ZNF704, ZYX

Study: PMC6547541
